Gene set: blastodisc
Species: Homo sapiens
Database: Harmonizome dataset TISSUES Text-mining Tissue Protein Expression Evidence Scores
Description: The embryo-forming portion of an egg with discoidal cleavage usually appearing as a small disc on the upper surface of the yolk mass. (BRENDA Tissue and Enzyme Source Ontology, BTO_0001504)
Set type: tissue
Association: protein-tissue associations from automated text-mining of biomedical literature
Measurement: association by text-mining

Genes (477):
RBM22, CHD1, DYNC1LI1, RFX3, FAM3B, PITX2, MNX1, LRRN1, LEFTY2, OTX2, KIF3A, FOXJ1, FOXM1, UBC, RPS27A, PKD2, MYL2, UBB, CHRD, HOXA9, WNT11, FGF2, CDC42EP2, AZU1, LY75,
ITPR3, LHX1, FRY, ITPR1, BMP4, TGFB1, WNT1, NOTCH2NLA, NOTCH2, FGF1, ISM1, ACVR1B, BMP2, MYOD1, DAAM1, ETS1, FGF8, EOMES, MYF5, DHRS3, FOXK2, IQGAP2, FRZB, HOXB9, EVL,
FN1, TUBA1A, DPPA4, DPPA2, FOXO6, NOTCH1, ENOX1, DLL1, NOG, LHX3, FOXK1, LDLRAD4, MYC, FYN, SCPEP1, WNT3, MECOM, TCEA1, KLF10, ACTC1, FZD7, PKLR, BEST2, PCDH8, QRSL1,
SOX3, MARK3, SPRY1, FGF3, MAPK14, GATM, PKM, FMN1, SOX17, DDX4, HK1, MT-ATP8, FUT4, RALB, ZNF84, WNT6, PCDH11Y, CRLF1, NKX3-2, PCDH11X, RALGDS, ADAM19, TBX6, MTSS1, ITGA3,
ACTB, TBX2, SIX3, GATA4, AKAP12, ACTG1, SOX2, ECM1, ADA2, IQGAP1, MYOCD, HMX3, MMP21, UNCX, ALX1, YWHAE, FGF9, CNBP, FZD5, FST, CGN, MSC, LHX6, MSX1, TBX15,
SMAD2, FOXG1, ELAPOR2, NANOS2, HNF4A, PAX2, ZNF85, FOXL1, H2AC20, H2AC18, H2AC19, SGPL1, EPHB3, ZIC3, LHX2, GBX1, FOXH1, SMAD5, GCAT, ZCCHC24, RFTN2, MAPKAPK2, JUP, OPN3, BEST1,
EDF1, BAIAP2, SIX1, FOXO4, SHH, CPEB1, HOXD1, PCDH18, CAMSAP2, LPL, FOXD3, PBX1, EN2, H2AC7, H2AC14, H2AC12, H2AJ, AXIN1, FOXO3, MACROH2A2, H2AC17, H2AB1, CDC42SE1, H2AB2, H2AZ2,
H2AC11, CDC42SE2, ARF6, H2AC8, H2AC4, ZIC2, CYP26A1, MACROH2A1, GMNN, ITGB1, FOXB1, ELAPOR1, RARG, MOSPD2, STRN3, ZNHIT2, WNT8B, HOXB4, DKK1, FOXR1, CDC42, RIPPLY3, RBM24, HOXB1, PKD1L1,
SMAD6, CTNND1, MRAS, PAX6, GATA2, FOXA2, RALA, VGLL1, H1-5, EPHA4, DMRTA2, ZIC1, VSX1, VANGL2, HHEX, GATA5, ZKSCAN7, FEZF1, VGLL4, FOXN2, EVX2, PBX4, CDX4, SRC, PFN1,
WNT3A, EFNB2, CRYBA4, MECR, WDR48, FZD1, ZBTB4, ETV4, H1-2, GBX2, H2BC18, H2BC26, KLF17, BMP7, H2BC9, SOX6, H2BC5, HESX1, H2BC1, LBX2, ALDH1A2, WEE2, SBK1, FGFR1, HSPA4,
H2BC7, H2BC4, CDH1, CALM3, ZNF503, SFRP1, DSPP, HOXA1, MIRLET7A3, ARHGEF11, EEF1D, H1-0, DLX5, LZTS2, BARHL2, OTOP1, CIRBP, SPIN1, FZD9, EIF4A3, BMP1, CPEB3, GSC2, BMP8B, FEZF2,
WNT2, HIPK1, EVX1, CTBP1, FOXN3, SMAD7, SMURF1, BPTF, MDK, LST1, KCTD15, H1-1, EXOSC10, PUM1, REV3L, NKX1-1, MXD1, CRB3, LIN7C, LEF1, PARD6B, PFDN4, SEMA6D, PUM2, ZEB2,
H1-4, ENTPD5, CTDSP2, DLX3, OLFM1, SIX4, WNT2B, SNW1, SSR2, CER1, FGF4, OTP, PFKFB4, ITGA5, EGOT, SLURP1, CREB3L2, OTX1, NOVA1, FOXC1, MAP3K10, GRHL3, OLIG3, KREMEN1, H3-7,
TMPRSS13, H3-3A, H3-3B, PRDM1, GAS7, FGFR2, CHD3, SEC61A1, ARTN, DNAJC15, GDF1, GCOM1, H1-10, FXR1, PARD3, EIF5, ARHGEF9, SOX1, FOXN4, PFKFB1, GPRC5A, SLC39A6, WNT8A, ACVR2B, NUDC,
STRN, GPC4, SLC3A2, EEF1A1P6, ERCC3, NDRG1, WEE1, NKX2-1, RANBP1, TOB1, SMARCE1, HEY1, TYR, GATA3, WNT9A, ITGB5, SFRP2, TMEM11, TBX5, WNT16, CCNE1, SIAH2, KRT84, POU5F1B, EYA2,
BUB3, PAX3, DMRT1, SURF1, AMOT, FOXRED1, BMPER, H4C9, H4C2, H4C3, H4C8, H4C6, H4C14, H4C1, H4C15, H4C11, H4C4, H4C12, H4C5, H4C13, H4C16, TBP, TBPL1, GLB1, FOXI1,
PIWIL2, C1QA, ACVR1C, RTKN, HOXD3, TLE4, FGFR3, FOXA3, GRID2, PSMA2, TYRP1, MARCKSL1, GSC, ACHE, HSPA8, POU3F3, TRAF4, PFKFB2, EEF1A1, FZD10, TLE5, NEUROD1, FKBP10, MMP15, TSPAN1,
EN1, DLX4, UPF1, TERT, ILF3, ABCE1, CALM2, FZD8, CALM1, CASP5, OGA, POU5F1, SLC39A8, TPM1, MYCN, LIN28B, CREBBP, WNT5A, TNKS, DDX47, MYEF2, FGFR4, TGFBR3, ADAM22, ELAVL4,
GDF11, NR6A1, ALDH1A3, ILK, HOXC6, KDM6A, HOXB3, DLX6, CARD17P, HES6, CTSL, DUSP5, KRT83, HADHB, KDM6B, MIER1, LDB1, SLC17A5, ALPP, CASP2, SLC14A2, ALPG, DKK2, HNF1B, SMARCA4,
MYH6, TBR1
